cerebral folate receptor alpha deficiency
Xenopus laevis, Alliance of Genome Resources disease annotations

A vitamin metabolic disorder that has material basis in mutations in the folate receptor 1 (FOLR1) gene coding for folate receptor alpha (FRalpha), is located in the brain and is characterized by progressive movement disturbance, psychomotor decline, and epilepsy.

Identifier: DOID:0050719
Synonyms: cerebral folate deficiency; CEREBRAL FOLATE TRANSPORT DEFICIENCY; FOLR1-RELATED CONDITION; NCFTD; neurodegeneration due to cerebral folate transport deficiency
Parent terms: is a vitamin metabolic disorder; is a autosomal recessive disease; is a neuroaxonal dystrophy
Evidence codes: IEA electronic annotation

Associated genes (1):
- folr1.L (folate receptor alpha L homeolog): implicated via orthology, IEA based on FOLR1 (Hsa)
